ZBTB10
Homo sapiens, miEAA, miRTarBase mature

microRNAs (69):
hsa-miR-103a-3p, hsa-miR-105-5p, hsa-miR-107, hsa-miR-10a-5p, hsa-miR-10b-3p, hsa-miR-1224-5p, hsa-miR-125a-5p, hsa-miR-15a-5p, hsa-miR-15b-5p, hsa-miR-16-5p, hsa-miR-192-5p, hsa-miR-195-5p, hsa-miR-2115-3p, hsa-miR-214-3p, hsa-miR-215-3p, hsa-miR-215-5p, hsa-miR-2278, hsa-miR-23a-3p, hsa-miR-26a-1-3p, hsa-miR-26a-2-3p, hsa-miR-27a-3p, hsa-miR-298, hsa-miR-299-5p, hsa-miR-29c-3p, hsa-miR-3148,
hsa-miR-335-5p, hsa-miR-361-5p, hsa-miR-3619-5p, hsa-miR-362-5p, hsa-miR-3651, hsa-miR-3658, hsa-miR-3682-5p, hsa-miR-3691-3p, hsa-miR-374a-3p, hsa-miR-424-5p, hsa-miR-425-5p, hsa-miR-4480, hsa-miR-4495, hsa-miR-4662a-5p, hsa-miR-4668-5p, hsa-miR-4762-5p, hsa-miR-4799-5p, hsa-miR-497-5p, hsa-miR-500b-5p, hsa-miR-548ae-3p, hsa-miR-548ah-3p, hsa-miR-548aj-3p, hsa-miR-548am-3p, hsa-miR-548aq-3p, hsa-miR-548at-5p,
hsa-miR-548c-3p, hsa-miR-548j-3p, hsa-miR-548x-3p, hsa-miR-551b-5p, hsa-miR-5582-3p, hsa-miR-587, hsa-miR-6165, hsa-miR-6507-5p, hsa-miR-6715a-3p, hsa-miR-6715b-3p, hsa-miR-6831-3p, hsa-miR-6838-5p, hsa-miR-761, hsa-miR-7853-5p, hsa-miR-7856-5p, hsa-miR-873-5p, hsa-miR-877-3p, hsa-miR-922, hsa-miR-98-5p
